# Proximal tubule bicarbonate reclamation

Organism: Homo sapiens
Source: miEAA, KEGG mature

microRNAs (317):
hsa-miR-4761-5p hsa-miR-548au-3p hsa-miR-548s hsa-miR-6843-3p hsa-miR-4466 hsa-miR-2277-5p hsa-miR-548f-3p hsa-miR-6873-3p hsa-miR-190a-3p hsa-miR-4731-5p hsa-miR-6848-3p hsa-miR-7159-3p hsa-miR-548ap-3p hsa-miR-302a-3p hsa-miR-1272 hsa-miR-6795-3p hsa-miR-4648 hsa-miR-372-3p hsa-miR-5011-5p hsa-miR-6735-5p hsa-miR-6084 hsa-miR-671-5p hsa-miR-4707-3p hsa-miR-1976 hsa-miR-8064
hsa-miR-23a-3p hsa-miR-4726-3p hsa-miR-192-5p hsa-miR-6086 hsa-miR-1228-5p hsa-miR-1299 hsa-miR-132-5p hsa-miR-2467-3p hsa-miR-4524a-3p hsa-miR-3171 hsa-miR-4769-5p hsa-miR-4789-3p hsa-miR-155-3p hsa-miR-377-5p hsa-miR-1322 hsa-miR-6511a-5p hsa-miR-520g-3p hsa-miR-4659b-3p hsa-miR-1343-3p hsa-miR-653-5p hsa-miR-629-3p hsa-miR-4755-3p hsa-miR-8052 hsa-miR-1297 hsa-miR-1302
hsa-miR-93-3p hsa-miR-3199 hsa-miR-148b-3p hsa-miR-541-3p hsa-miR-4467 hsa-miR-384 hsa-miR-3689d hsa-miR-23b-3p hsa-miR-942-5p hsa-miR-654-5p hsa-miR-6880-5p hsa-miR-3155b hsa-miR-627-3p hsa-miR-23a-5p hsa-miR-941 hsa-miR-548az-3p hsa-miR-4762-3p hsa-miR-1277-5p hsa-miR-4438 hsa-miR-5699-3p hsa-miR-4692 hsa-miR-4477a hsa-miR-2277-3p hsa-miR-675-5p hsa-miR-3646
hsa-miR-6786-5p hsa-miR-4742-3p hsa-miR-6845-3p hsa-miR-6128 hsa-miR-6817-3p hsa-miR-4482-3p hsa-miR-126-5p hsa-miR-218-5p hsa-miR-193b-3p hsa-miR-548t-3p hsa-miR-4421 hsa-miR-5585-3p hsa-miR-4284 hsa-miR-185-5p hsa-miR-6832-5p hsa-miR-26a-1-3p hsa-miR-93-5p hsa-miR-339-5p hsa-miR-922 hsa-miR-4716-5p hsa-miR-18a-5p hsa-miR-4423-3p hsa-miR-30d-5p hsa-miR-4298 hsa-miR-329-5p
hsa-miR-6851-5p hsa-miR-379-3p hsa-miR-33b-5p hsa-miR-6727-3p hsa-miR-520b-3p hsa-miR-3689a-3p hsa-miR-519d-5p hsa-miR-1197 hsa-miR-106a-5p hsa-miR-34b-5p hsa-miR-150-5p hsa-miR-609 hsa-miR-15b-5p hsa-miR-7977 hsa-miR-1185-1-3p hsa-miR-935 hsa-miR-4715-3p hsa-miR-1228-3p hsa-miR-27b-5p hsa-miR-4768-5p hsa-miR-4778-3p hsa-miR-6849-3p hsa-miR-6808-5p hsa-miR-92a-3p hsa-miR-6833-3p
hsa-miR-4538 hsa-miR-1233-5p hsa-miR-362-3p hsa-miR-100-5p hsa-miR-520d-3p hsa-miR-181a-2-3p hsa-miR-10b-5p hsa-miR-4781-3p hsa-miR-513c-3p hsa-miR-34b-3p hsa-miR-6134 hsa-miR-6864-5p hsa-miR-186-3p hsa-miR-6823-5p hsa-miR-411-3p hsa-miR-6778-3p hsa-miR-455-3p hsa-miR-1234-3p hsa-miR-320a-3p hsa-miR-6742-3p hsa-miR-323a-5p hsa-miR-3179 hsa-miR-16-5p hsa-miR-30b-3p hsa-miR-8072
hsa-miR-4728-5p hsa-miR-106b-5p hsa-miR-149-3p hsa-miR-186-5p hsa-miR-4257 hsa-miR-6499-3p hsa-miR-7515 hsa-miR-1250-5p hsa-miR-6778-5p hsa-miR-548a-3p hsa-miR-7151-3p hsa-miR-6847-5p hsa-miR-6516-3p hsa-miR-1283 hsa-miR-7-5p hsa-miR-6807-5p hsa-miR-3160-5p hsa-miR-6079 hsa-miR-4790-3p hsa-miR-6732-3p hsa-miR-6879-5p hsa-miR-4465 hsa-miR-6779-5p hsa-miR-4694-5p hsa-miR-3163
hsa-miR-6747-3p hsa-miR-3187-3p hsa-miR-340-5p hsa-miR-335-5p hsa-let-7f-2-3p hsa-miR-885-5p hsa-miR-7106-5p hsa-miR-6780a-5p hsa-miR-6826-3p hsa-miR-302b-3p hsa-miR-302d-3p hsa-miR-1199-3p hsa-miR-197-3p hsa-miR-6783-3p hsa-miR-4435 hsa-miR-548aa hsa-miR-26b-5p hsa-miR-4634 hsa-miR-4749-5p hsa-miR-520e-3p hsa-miR-4746-3p hsa-miR-24-3p hsa-miR-187-5p hsa-miR-2682-5p hsa-miR-6893-5p
hsa-miR-939-3p hsa-miR-4632-5p hsa-let-7b-5p hsa-miR-4654 hsa-miR-222-3p hsa-miR-5697 hsa-miR-519e-5p hsa-miR-548e-3p hsa-miR-1226-3p hsa-miR-4736 hsa-miR-4724-5p hsa-miR-6799-5p hsa-miR-657 hsa-miR-519d-3p hsa-miR-23b-5p hsa-miR-4756-3p hsa-miR-4424 hsa-miR-4701-5p hsa-miR-4688 hsa-miR-1281 hsa-miR-4722-3p hsa-miR-4453 hsa-miR-3685 hsa-miR-6516-5p hsa-miR-520c-3p
hsa-miR-329-3p hsa-miR-5695 hsa-miR-196a-3p hsa-miR-6852-5p hsa-miR-4279 hsa-miR-1185-2-3p hsa-miR-548ar-3p hsa-miR-4436b-3p hsa-miR-99b-3p hsa-miR-4738-3p hsa-miR-3689c hsa-miR-6875-3p hsa-miR-330-3p hsa-miR-580-3p hsa-miR-122-5p hsa-miR-6828-5p hsa-miR-449c-5p hsa-miR-383-3p hsa-miR-498-5p hsa-miR-373-3p hsa-miR-5571-5p hsa-miR-513b-3p hsa-miR-3190-5p hsa-miR-1-3p hsa-miR-3926
hsa-miR-411-5p hsa-miR-7110-3p hsa-miR-3606-3p hsa-miR-6753-5p hsa-miR-10a-5p hsa-miR-520h hsa-miR-1257 hsa-miR-4514 hsa-miR-3152-3p hsa-miR-4524b-3p hsa-miR-4286 hsa-miR-515-5p hsa-miR-5589-5p hsa-miR-3919 hsa-miR-6883-5p hsa-miR-128-3p hsa-miR-8485 hsa-miR-20b-5p hsa-miR-99a-5p hsa-miR-7843-5p hsa-miR-7151-5p hsa-miR-3650 hsa-miR-6829-3p hsa-miR-3689b-3p hsa-miR-196a-5p
hsa-miR-26a-5p hsa-miR-365a-5p hsa-miR-3161 hsa-miR-5003-5p hsa-miR-3682-5p hsa-miR-760 hsa-miR-129-5p hsa-miR-17-5p hsa-miR-6791-3p hsa-miR-4714-3p hsa-miR-1911-3p hsa-miR-1273h-5p hsa-miR-520a-3p hsa-miR-134-3p hsa-miR-4999-5p hsa-miR-588 hsa-miR-4706 hsa-miR-512-3p hsa-miR-940 hsa-miR-302e hsa-miR-484 hsa-miR-7107-5p hsa-miR-1910-3p hsa-miR-302c-3p hsa-miR-4318
hsa-miR-3124-3p hsa-miR-526b-3p hsa-miR-3960 hsa-miR-4659a-3p hsa-miR-6757-3p hsa-miR-20a-5p hsa-miR-7847-3p hsa-miR-3155a hsa-miR-6785-5p hsa-miR-365b-5p hsa-miR-3191-3p hsa-miR-513a-3p hsa-miR-5582-3p hsa-miR-660-3p hsa-miR-4497 hsa-miR-875-3p hsa-miR-4537
